BL2588 (NCOR2)
Homo sapiens, Harmonizome dataset NURSA Protein Complexes

Set type: protein complex
Association: protein-protein complex associations by identification of protein in complex recovered using IP-MS
Measurement: protein complex by immuno-precipitation followed by mass spectrometry

Genes (193):
ACTA2, ACTG1, ACTG2, AHNAK, API5, ASXL1, ATP12A, BOD1L1, BPTF, CAND1, CCAR2, CCT2, CCT4, CCT7, CDK3, CDT1, CHD4, CHD8, CHTF18, CHTOP, CKAP5, CNOT1, CNOT12, CSNK2A1, CXXC1,
DDX21, DDX39A, DDX5, DFFA, DFFB, DIDO1, DNM2, DSP, EEF1A1, EEF1A2, EIF4A1, EIF4A2, EIF4A3, EIF4G1, FASN, FEN1, FLG2, FLNA, FOXK1, FOXK2, GAPDH, GATAD2B, GBF1, GCN1, GMNN,
GPS2, GSE1, GTF2I, H2BC21, HCFC1, HDAC2, HDAC3, HLTF, HNRNPA1, HNRNPA2B1, HNRNPC, HNRNPF, HNRNPH1, HNRNPK, HNRNPU, HSP90AA1, HSP90AB1, HSPA1B, HSPA1L, HSPA2, HSPA5, HSPA6, HSPA8, HSPA9, HSPB1,
HSPD1, IFT140, INO80, INTS1, IQGAP1, KANSL1, KANSL3, KDM1A, KPNB1, LMNA, LOC653155, MATR3, MDC1, MKI67, MSH6, MYO10, MYO18B, MYO3A, NACC1, NAT10, NBEA, NCOR1, NCOR2, NDRG1, NEB,
NFRKB, NONO, NUMA1, NUSAP1, OGT, ORC1, PARP1, PAXIP1, PCBP1, PCBP2, PCBP3, PHF8, PLEC, POLR1A, POLR1B, POLR1C, POLR1G, POLR2A, PPP1R10, PRDX1, PSME3, PTBP1, RACGAP1, RAD50, RANBP2,
RANGAP1, RAVER1, RBBP7, RBM25, RFC4, RGPD3, RIF1, RPA1, RRM2B, RUVBL1, RUVBL2, S100A7, S100A7A, S100A8, SBSN, SEC16A, SEPTIN2, SEPTIN9, SETD1A, SF3B2, SFPQ, SHMT1, SLFN5, SMC3, SNAPC1,
SNRPD3, SPEN, SPTAN1, SPTBN1, TAF1, TARDBP, TBL1X, TBL1XR1, TBL1Y, TCOF1, TIMM13, TMPO, TNPO2, TOP1, TOP2A, TOX4, TPR, TRAIP, TRAK2, TRIM28, TRIM33, TRIP13, TSR1, TUBA1C, TUBA3E,
TUBB, TUBB2A, TUBB2B, TUBB3, TUBB4B, TUBB6, TUBB7P, UBA1, UBA52, UBAP2L, UBR5, VIM, VIPAS39, VPS33B, WDHD1, WIZ, WRNIP1, ZFR
